Organism: Drosophila melanogaster
Source: Gene Ontology annotations
Aspect: cellular component
Evidence codes: IBA biological aspect of ancestor; IDA direct assay; IEA electronic annotation

Genes annotated directly (16):
- Pp2A-29B (Protein phosphatase 2A at 29B): part of, IDA PMID:32966759; IDA PMID:37995689
- IntS8 (Integrator 8): part of, IDA PMID:32966759; IDA PMID:37995689
- omd (oocyte maintenance defects): part of, IDA PMID:32966759; IDA PMID:37995689
- IntS4 (Integrator 4): part of, IDA PMID:32966759; IDA PMID:37995689
- mts (microtubule star): part of, IDA PMID:32966759; IDA PMID:37995689
- IntS12 (Integrator 12): part of, IDA PMID:32966759; IDA PMID:37995689; IEA
- IntS10 (Integrator 10): part of, IDA PMID:32966759; IDA PMID:37995689
- IntS14 (Integrator 14): part of, IDA PMID:32966759; IDA PMID:37995689
- IntS11 (Integrator 11): part of, IDA PMID:32966759; IDA PMID:37995689
- IntS3 (Integrator 3): part of, IDA PMID:32966759; IDA PMID:37995689
- IntS6 (Integrator 6): part of, IDA PMID:32966759; IDA PMID:37995689
- defl (deflated): part of, IDA PMID:32966759; IDA PMID:37995689; IBA
- IntS9 (Integrator 9): part of, IDA PMID:32966759; IDA PMID:37995689; IEA
- asun (asunder): part of, IDA PMID:32966759; IDA PMID:37995689
- IntS2 (Integrator 2): part of, IDA PMID:32966759; IDA PMID:37995689
- IntS1 (Integrator 1): part of, IDA PMID:32966759; IDA PMID:37995689

GO term: INTAC complex
A protein complex containing Integrator and protein phosphatase 2A core enzyme (PP2A-AC) that stably associates with the C-terminus of RNA polymerase II and promotes premature RNA polymerase II transcription termination.
Identifier: GO:0160232
Synonyms: integrator-PP2A complex
Parent terms: is a nuclear protein-containing complex
